# dUMP biosynthetic process

Organism: Drosophila melanogaster
Source: Gene Ontology annotations
Aspect: biological process
Evidence codes: IBA biological aspect of ancestor; IEA electronic annotation

The chemical reactions and pathways resulting in the formation of dUMP, deoxyuridine monophosphate (2'-deoxyuridine 5'-phosphate).

Genes annotated directly (2):
- CG6951 (uncharacterized protein): involved in, IBA
- dUTPase (Deoxyuridine triphosphatase): involved in, IEA; IBA

Identifier: GO:0006226
Synonyms: dUMP anabolism; dUMP biosynthesis; dUMP formation; dUMP synthesis
Parent terms: is a pyrimidine deoxyribonucleoside monophosphate biosynthetic process; is a pyrimidine deoxyribonucleotide biosynthetic process; is a dUMP metabolic process
